Relations of Homo sapiens MIR216A in curated interaction databases, through Pathway Commons

MIR216A interacts with AGO2 (BioGRID) [PMID 31805275].